microRNA set: iron ion export across plasma membrane (GO:1903988)
Species: Homo sapiens
Database: miEAA, GO Annotations indirect mature

microRNAs (1):
- hsa-miR-485-3p
